GO term: podocyte cell migration
Species: Sus scrofa
Database: Gene Ontology annotations
Description: The orderly movement of a podocyte from one site to another, often during the development of a multicellular organism or multicellular structure. A podocyte is a specialized kidney epithelial cell.
Identifier: GO:0090521
Synonyms: glomerular visceral epithelial cell migration
Parent terms: is a epithelial cell migration
Aspect: biological process
Evidence codes: IEA electronic annotation

Genes annotated directly (3):
- TESK1 (testis associated actin remodelling kinase 1): involved in, IEA
- KANK2 (KN motif and ankyrin repeat domains 2): involved in, IEA
- KANK1 (KN motif and ankyrin repeat domains 1): involved in, IEA
